nuclear migration during mitotic telophase
Nakaseomyces glabratus CBS 138, Gene Ontology annotations

The dynein-driven microtubule based nuclear migration, whereby daughter nuclei are positioned away from the cell division site prior to cytokinesis.

Identifier: GO:0090561
Parent terms: is a nuclear migration along microtubule
Aspect: biological process
Evidence codes: IEA electronic annotation

Genes annotated directly (1):
- KAR3 (Kar3p): acts upstream of or within, IEA
